Organism: Homo sapiens
Source: Enrichr library DisGeNET
Set type: genes associated with a disease
Resource: https://www.disgenet.org

Genes (9):
ABCA4 ADAMTS18 CNGB3 ELOVL4 GUCY2D LCA5 LRAT RPE65 SPATA7

Set: Retinal Dystrophy, Early Onset Severe
